GO term: membrane tubulation
Species: Mus musculus
Database: Gene Ontology annotations
Description: A membrane organization process resulting in the formation of a tubular projection. This may face inwardly (as in tubular membrane invaginations) or outwardly (as in endosomal tubules).
Identifier: GO:0097749
Parent terms: is a membrane organization
Child terms with annotated genes: endosome membrane tubulation (5)
Aspect: biological process
Evidence codes: IBA biological aspect of ancestor; IEA electronic annotation; IMP mutant phenotype; ISO sequence orthology; ISS sequence or structural similarity

Genes annotated directly (5):
- Cibar1 (CBY1 interacting BAR domain containing 1): involved in, ISO
- Dnajc13 (DnaJ heat shock protein family (Hsp40) member C13): acts upstream of or within, IMP PMID:31082451
- Dnm2 (dynamin 2): involved in, ISS; ISO
- Opa1 (OPA1, mitochondrial dynamin like GTPase): involved in, ISS; IEA; ISO
- Sh3gl2 (SH3-domain GRB2-like 2): involved in, IBA; ISO

Further genes annotated to more specific terms (5):
Coro1c Micall2 Snx1 Snx5 Tmcc1
